# kinase inhibitor activity

Organism: Homo sapiens
Source: miEAA, miRPathDB GO Molecular function mature

microRNAs (17):
- hsa-miR-126-3p
- hsa-miR-140-5p
- hsa-miR-148a-3p
- hsa-miR-155-5p
- hsa-miR-181a-2-3p
- hsa-miR-181a-5p
- hsa-miR-221-3p
- hsa-miR-31-5p
- hsa-miR-4652-3p
- hsa-miR-4700-3p
- hsa-miR-4743-3p
- hsa-miR-515-3p
- hsa-miR-519e-3p
- hsa-miR-584-3p
- hsa-miR-6805-5p
- hsa-miR-6886-3p
- hsa-miR-96-5p
